Organism: Homo sapiens
Source: Human Reference Atlas ASCT+B tables
Organ: knee
References: https://doi.org/10.1136/ard-2022-223227

Gene markers (3):
ACAN, CILP, LOX

Cell type: Reparative Chondrocyte, knee
Located in: Articular Cartilage of femur
